GO term: mannosyltransferase complex
Species: Sus scrofa
Database: Gene Ontology annotations
Description: A complex that possesses mannosyltransferase activity.
Identifier: GO:0031501
Parent terms: is a intracellular protein-containing complex; is a transferase complex
Child terms with annotated genes: dolichyl-phosphate-mannose-protein mannosyltransferase complex (2); dolichol-phosphate-mannose synthase complex (3)
Aspect: cellular component
Evidence codes: IBA biological aspect of ancestor

Genes annotated directly (1):
- PIGV (phosphatidylinositol glycan anchor biosynthesis class V): part of, IBA

Further genes annotated to more specific terms (5):
DPM2, DPM3, POMT2, POMT1, DPM1
